# ZGPAT (zinc finger CCCH-type and G-patch domain containing)

Organism: Homo sapiens
Source: ChEA3 tissue library, all tissues
Content: genes co-expressed with the factor in samples of this tissue

Co-expressed genes (300):
RP4-583P15.15, RNPEPL1, MRPL23, OGFR, KIR2DL1, CYBA, BFSP1, ARHGAP4, AP5Z1, TMEM259, RAB29, ANAPC2, REXO1, TBX21, PARP15, SBNO2, RIN3, CDC37, ITGAL, TNFRSF14, SLC38A10, CTDSP1, DPP7, TCIRG1, MAP3K11,
GRN, EHD1, MGAT1, HSF1, WDR81, KLF16, PPP1CA, SHKBP1, TRABD, NUCB1, THEMIS2, RELB, ADRM1, PFKL, PPP6R1, TNIP1, TNFRSF1B, XAB2, MAN2B1, GIMAP7, MAF1, EML3, BCL3, ATP13A1, ARHGAP45,
STING1, NDOR1, ARFGAP1, PIK3R5, NFKB2, STXBP2, CNPY3, RASAL3, EFHD2, ARL6IP4, RUNX3, IKBKG, TMEM214, UBA52P6, TYMP, ARHGEF1, HDAC10, CLASRP, CYTH4, HLA-A, ARAP1, RHOT2, NINJ1, MYO9B, ABCD1,
DOK2, UNC93B1, PIM3, AMDHD2, PARP10, CYTH1, TYK2, DENND1C, CSK, TIPE2, GRAMD1A, SUN2, SEPTIN9, DCAF15, CLCN7, GNB2, OAZ1, LMF2, GRK2, TSPO, GMIP, GAK, TOM1, WDR24, TGFB1,
PFN1, SH3BP1, ARRB2, GNAI2, KCNN4, LRCH4, ZNF865, SART1, GAA, NCF4, BST2, RAB5C, MOGS, PPP1R18, SLC8B1, ARPC1B, FCGRT, ABHD17A, SDF4, FBRS, MAFK, TMC6, TALDO1, DNM2, CHMP4B,
AP5B1, ARRDC1, LSP1, SIPA1, LAPTM5, HGS, FASTK, TRAPPC14, EHBP1L1, ARHGAP27, OSCAR, LMAN2, HCLS1, RER1, ENGASE, RAB35, CPTP, PLCB2, ZC3H3, DNPEP, SPHK1, AC090498.1, STAT6, SPI1, RNF31,
EMP3, CTSZ, TRADD, TICAM1, DEF6, USF2, UNC13D, PTPN6, MED15, PPP1R12C, VASP, RPS6KA1, CEBPB, RHOG, CFL1, CORO7, IMPDH1, PNPLA6, TEPSIN, PSTPIP1, CRTC2, FMNL1, ADPGK, MAN1B1, FPGS,
CORO1B, RASGRP2, C1RL, GPSM3, GRK6, AKAP17A, CORO1A, TRMT61A, ELL, GRINA, DHX58, EGLN2, ARHGAP9, HLA-E, ARHGAP30, CSNK1G2, HLX, SH2D3C, FLII, ARFRP1, ELF4, CCR2, LILRB2, FBXW5, MVP,
MAP2K3, ABCA7, ADAM8, LGALS9, ZC3H12A, RPUSD1, SNRNP70, IL4R, RPS6KA4, UPF1, BAX, TAGLN2, TBC1D2B, ZYX, MAPKAPK2, PILRA, SIGIRR, MED25, NR1H2, SELENOO, PHRF1, TAF1C, NOP53, RHBDF2, HLA-B,
HELZ2, SASH3, DENND4B, WASH2P, NBEAL2, LAT, TBL3, CD4, CYBC1, ANXA11, ARID5A, AKAP8L, IL10RA, RNF166, CD53, MLLT6, ERMARD, METRNL, DHX34, NFKBIE, PCED1A, TRIM25, RBM42, APOBR, WAS,
CHMP1A, CTSD, RALY, SKIC2, MYO1G, SCAF1, RXRA, ARSA, CCDC97, ADORA2A, HCK, DUS1L, SLC15A3, ACADVL, RNF167, TTC7A, ISY1-RAB43, GPX1, DHX37, AXIN1, RGS19, NADK, RAC2, NCLN, ZNF598,
RAB1B, PXN, PLEKHM2, FERMT3, ARHGEF18, DGKZ, STK40, LIME1, UBA7, IRF3, TNFSF13, TRMT2A, POLD1, ZNF316, APH1A, PCNX3, RNASET2, TMED9, CCM2, LY6E, TWF2, SQOR, MOB3C, TPD52L2, SF3A2
